establishment or maintenance of bipolar cell polarity
Candida dubliniensis CD36, Gene Ontology annotations

Any cellular process that results in the specification, formation or maintenance of a bipolar intracellular organization or cell growth patterns.

Identifier: GO:0061245
Parent terms: is a establishment or maintenance of cell polarity
Aspect: biological process
Evidence codes: IEA electronic annotation

Genes annotated directly (1):
- CDC24 (Rho family guanine nucleotide exchange factor): acts upstream of or within, IEA
